Organism: Candida albicans SC5314
Source: Gene Ontology annotations
Aspect: molecular function
Evidence codes: IBA biological aspect of ancestor

Genes annotated directly (1):
- YEA4 (Yea4p): enables, IBA

GO term: UDP-xylose transmembrane transporter activity
Enables the transfer of UDP-xylose from one side of a membrane to the other. UDP-xylose is a substance composed of xylose in glycosidic linkage with uridine diphosphate.
Identifier: GO:0005464
Parent terms: is a pyrimidine nucleotide-sugar transmembrane transporter activity
